Organism: Mus musculus (genes given as human orthologs)
Source: Harmonizome dataset Allen Brain Atlas Adult Mouse Brain Tissue Gene Expression Profiles
Set type: tissue
Association: gene-tissue associations by differential expression of gene across tissues
Measurement: gene expression by in situ hybridization

High expression (631):
UIMC1, HNRNPUL2, PIM2, ZNF236, PGAM5, GORASP1, CDCA2, TNNT3, CDH2, MSC, ANKEF1, NDEL1, BRD9, URI1, NPPC, AFDN, LIMA1, NPM2, MDFIC, ASGR1, DR1, LLGL2, CD44, MAP2K4, PSMC3,
MYCT1, ROS1, SBDS, TMEM247, HSH2D, LUZP2, RSPO2, ANXA7, PDE4A, EFL1, RNF10, MSTN, VPS26A, ATP5F1D, UTP14A, PSMD3, SLC4A10, TMEM255B, CBY3, PARD3B, MAPK14, MMADHC, TOPORS, ECD, PIK3AP1,
LHX2, FAM124A, SP7, TCEAL6, OSGIN2, TBCCD1, TVP23B, ARFGAP3, HMCES, C8orf34, COBLL1, TAF9, IFT38, MINDY2, MAPK7, PRLHR, DPPA2, CD40LG, UBIAD1, XPOT, ARID4B, TRPM8, FCMR, PODNL1, PRPF39,
CTSG, NR4A2, GPRASP1, TMEM38A, ZNF319, MACO1, SKIC8, MAF1, RCVRN, CD40, PCLAF, DPM2, EPHA5, CCDC148, BNIP3L, AKIRIN1, METRNL, PXDN, NOTUM, DPCD, TRARG1, CHRD, DDX51, C1orf116, PPP1R15B,
SCN2A, GRM2, BCDIN3D, SUGCT, STX11, JAG2, WASHC3, RNFT2, GPR61, DDHD2, RXFP1, TRPC5, SLC17A4, COA5, SLC25A36, A1CF, SRP14, SLC52A2, CTDP1, PSPH, ACTR1B, SLC3A2, DSC3, CNRIP1, PPP4R3B,
KIF27, SFXN3, GJB2, MYL6, TIMM8B, CNPY3, CCN3, MPV17, GMIP, MUCL3, TLE3, MTFP1, FEM1A, PTH2R, GTF3C1, MOB1A, TRPS1, NUDT14, OCRL, TM9SF3, CPPED1, USP13, AFG3L2, KPNB1, PCK2,
DNASE2B, CNEP1R1, PDE11A, PHF10, ACOT1, CDC25B, CNBD2, COPZ2, MYO9B, FAM149B1, LCLAT1, IRX6, ZNF648, LRFN4, RHBDF1, EPHA3, TSPAN13, SAMD4B, BIRC7, PURB, LACC1, HOOK2, PTGES3L, ANKRD26, TMEM121B,
KRT82, NCKAP1, USP7, AASDH, SLC10A7, CDC37, RARG, SLC8A1, SERPINI1, BMAL2, PODN, TRPV6, TBL1X, GSTK1, SOX6, FKRP, NEIL3, ZBTB10, ROGDI, EMC4, PHYHIPL, IL27, ENOPH1, DHDH, ZC3H12A,
PRSS22, MRPL55, ARF1, BNIP1, FETUB, ARFIP2, TMEM44, BOP1, NUB1, FERD3L, YPEL1, RBFOX2, CREB3, KIF2B, RADX, LRWD1, NLGN2, UBE2Q1, APEX1, IL1RAPL2, TRIM38, GSTM2, CCDC39, GMPR2, YME1L1,
ODAPH, SEC16A, DDX54, ADAM7, SRARP, PGM2L1, CAMK1, FBXO22, KRI1, CFAP52, ARSB, KLHL42, OLA1, C6orf141, EHHADH, PDK1, HIC1, EPS8L3, CDH20, STRA8, GALNT18, TFDP1, TOGARAM2, USP10, FSD2,
MTA1, PLCH1, RASAL1, KLF5, SLC35A1, LNX2, NEDD8, PXMP2, MVP, PTPRG, HORMAD2, DIS3L2, LYSMD4, CYP8B1, ATP10A, ABCA8, LETM2, SLC27A5, DNAH5, DIO3, NOAZFP, PSMD2, MEA1, WARS2, MED24,
PTCRA, KIF2A, NOL10, CPT1C, SERPINB4, PBX2, PLXDC2, ADCY8, DCN, RXRG, DRP2, EXOSC6, UBL4B, CLDN9, ASTL, CREB3L4, CYB561, GATB, MDP1, KDELR1, PRDM10, GSK3B, SEC22A, POU2AF3, FIMP1,
L3MBTL3, CEP170B, SNX10, LACTB, ADGRA3, EEIG1, GOPC, NTSR1, TUSC1, PRKRIP1, YJU2, PIGW, SREBF2, KCTD14, DUSP4, OSBP, CNTNAP3, USP30, SIGLEC10, ZFP92, NUCKS1, C5, DCBLD2, VSIG8, RNF181,
IDH3A, LHFPL1, CCDC169, EFR3A, HTR1A, DZIP1L, HOXC13, WDSUB1, RGS3, TENM4, PTPN23, POLA2, YKT6, LRRC2, RXRB, PRPF6, LYAR, DSC1, HAUS2, SAMD7, MPP2, KIF15, PRR23A, CCDC73, IRGC,
CFAP53, IL13, MYH11, SENP8, FBF1, GARIN1B, TRIM56, SMARCE1, FOXD3, LMBRD2, API5, MRPL57, ZNF280B, PTRH2, SOCS2, MAP10, VAMP4, RPL3L, TIPE3, XKR5, MAPK8, CCNY, IFT22, CHEK1, PTX3,
AGBL4, SNX5, PTEN, ATG10, TAFA2, FANCG, UBN1, CYP4A22, CEP95, ANKRD46, TP53I11, APBB1IP, EIF3G, SLC51B, LARS1, ARHGEF28, BKGD, OTOA, WDR18, SLC9A4, GPD2, LILRB3, ENTREP2, TMEM177, CHMP1A,
DCC, IGFBPL1, CENPH, UCHL5, MAN2B1, SSTR1, USP1, CAV2, NFATC4, PTPRK, FKBP14, APH1A, SPMIP8, BEND7, ACVR2A, COL7A1, SLC39A1, LMBRD1, CENPB, DDX42, ATP5IF1, MALSU1, XKR7, HSPB6, AVPR2,
DCAF12, ITIH1, ATG12, TBC1D7, WDR13, GAPDHS, ADGRA1, LTF, MSL2, TBX3, TBL1XR1, ZC3H11A, CCDC191, CKAP2, LIG4, ANAPC16, RP9, PPP2CA, ZNF512B, IRF2BP1, MCEMP1, SOBP, HOXA7, ERICH3, CTRB2,
CBLN4, GIMAP4, SMARCA2, ST3GAL5, ATP6V0D2, ANKZF1, GID8, ATAD1, ZBTB26, SAA1, PLPBP, OGA, GLIS1, LRRN4, TTLL1, GABRA5, GPKOW, PCNX4, TGFBRAP1, TCEAL5, PRKAA2, FLVCR1, HHIPL2, MPL, PPP1R3B,
RAB43, FOXN2, PCIF1, ADGRG2, DDX10, FBXL6, PHYHIP, CENPT, USH1C, DSN1, DNAAF6, BMP3, LRRIQ1, FBXO45, LARP1, CPE, C16orf96, EMC2, ARL11, TEX264, ZNF771, ZNF428, DIMT1, PARP3, PRNP,
SERTM1, ZC3H14, CYBA, DGLUCY, NIBAN1, THRA, C1orf115, GINS3, HSPA1L, SELENOT, ZMAT2, DHX36, DENND4A, DOHH, TBC1D19, ACP3, IL2RG, GNA12, CTPS2, EFCAB6, BCL2L11, FTSJ3, ZNF282, NUAK1, PURG,
KCNN4, ZNF281, CDRT4, HS6ST3, ALG3, SPSB3, RSPH6A, GPR21, STAG1, TCF4, PRKCZ, CASP3, MZB1, MED30, EXPH5, CDK5RAP3, RBPJL, SPRED3, RNF25, TMEM170A, SSH1, EDAR, H1-0, POC1A, MDC1,
RBFA, SLC25A16, PLXND1, VMO1, ENTR1, MYOG, ITPRID1, CLINT1, ZNF879, PNLIPRP1, PCDHB14, BTAF1, FBXL5, ZC3H18, MICU2, FBRS, CRIM1, TEX13A, ENY2, CPNE6, BMP4, TMC6, RPH3AL, FYB2, HTRA4,
GRIK3, PYGO1, SUPT5H, MEGF8, EPG5, CENPC, SLC34A3, CEP152, USP15, TXNDC15, LZTS1, RAPGEF4, GPI, TMEM154, TOB1, MYH3, CD2BP2, CELF4, ANGPT1, ELP6, LRRTM1, FHIP1B, GNB1, FOXF2, UBXN2B,
JAZF1, DCAF5, RAB4B, SPRY1, ZNF239, PACS1, CLHC1, RIPOR2, PLPP6, C1QTNF4, HSPBP1, COL23A1, SLC1A2, ADCK2, PSMD11, CXXC4, C11orf58, ZNF277, WARS1, IP6K3, RRP7A, CAPN15, XRCC6, PRSS38, PRPF38A,
C1orf74, ATP13A3, PFKFB4, ANKRA2, ZSWIM8, CCDC182

Low expression (739):
MRPS5 WDFY4 FRS3 ADGB NOG PRC1 OR13G1 SRPK3 GIP OR2AG1 TDRD1 OR6F1 C11orf65 PPP1R27 UPK3BL1 SPTSSA C14orf119 GPAT3 NPHS1 BCL2L1 SUFU RSPO1 DYNLT2B CCL11 UTS2
SLC1A7 ASB1 ARRDC5 MUSK FAM169A NRIP2 IL40 TXNDC8 ATRAID IL4I1 EFHC2 FHIP2A CACNA1C HAPLN2 RRM2B SCG2 PKNOX1 PHEX JAK3 DCLRE1B ANKFN1 ACRV1 PHACTR3 MYRF PLD5
TRMU CD82 ENPP4 ZSCAN12 FAM3B CPSF1 ACYP2 ITGB1 GP2 VWF RECQL5 SIGLEC8 LIN7C ADGRF4 EIF4G1 VMP1 PLOD1 DDX19B H3C8 PARP12 PRDX5 RAB11A PLP2 ZNF276 ARHGEF1
TBX2 ZNF205 UBE2Z RPE65 MAP6D1 LRCOL1 LINGO4 MSANTD3 ZYG11A BICRA PON3 GOLGB1 RASL11A FCHSD1 MYO1D SCRT2 FRYL USP39 DNAJC5B TEDDM1 CLEC14A DNMT3B DRAXIN OR6S1 ADAMTS10
ZNF579 ZNRF4 EN1 GLP1R GLB1L TSR2 PKN2 CCNDBP1 PNMA3 OASL SPAG7 COA8 RIIAD1 ERMP1 GMNN MRPS15 PIK3CG PLIN4 STRA13 SCRN2 MAB21L4 KIZ TOMM20 MOSMO SLC35A3
ZNF605 RASSF8 FGF8 SPESP1 BMX GEM CLEC4M PAPLN FXYD4 NPAS4 MEI4 HADHA LPIN1 RAB21 PTX4 PPP4R1 TMX3 PER3 SLC4A9 PFN3 KMT5A RTL8C ZSWIM5 HOXB4 SPATA33
FBXO24 LOC100505767 TRNT1 DDR1 PDHB TRPM7 SSRP1 RAB8A SNX14 MCMDC2 COL11A1 NINJ2 UCK2 KLHL32 DYNC1H1 KANK1 ASB9 BPNT2 SLC39A13 GPX1 CELSR3 CD248 ARHGAP21 CHD4 SAT1
DHRS13 FASTKD3 PARVB TCP11X2 SMAD9 ATP5PB SCN10A CD93 SKP1 TPCN2 IFNB1 MST1 C6orf118 BBC3 CCDC185 LONP2 CDH5 KPNA7 DIAPH3 LRRC20 SRD5A2 GNB3 DHDDS RND2 RPL14
SLC27A4 TMCO1 PIKFYVE SPRYD7 RIC8B ZFHX3 ATP1B3 F11 PLCD4 KLC1 RBM5 TAFA4 GSDMA LRRC3C KLF1 TPMT PLEKHH2 ITM2A C14orf39 ARHGAP36 ZPBP ADAMTS1 KLF7 TCHP RTRAF
TRIP4 ZFHX4 RAB31 ARL3 MRPL1 MARCHF8 GPHA2 KIF17 CHRNE SERINC5 SNRNP48 GSTZ1 KANK3 ING1 KCNE3 PLAAT1 IDH2 NT5C3A LRP2BP FLT1 FOXJ1 GRAP SLC26A3 FST AKNA
H2BC4 RAD9A DNAAF19 KLRD1 NPEPL1 ERICH1 DTD1 GNG3 TIMM29 ABCD3 TNS2 AP2A1 PUF60 TMEM250 PTTG1IP OSER1 ZNF507 ITGAV ID1 FKBP9 CTSW RGS7 COL11A2 PM20D2 SLC38A10
LSAMP PHB2 NOVA1 MMEL1 PSEN1 CYCS GABRG1 SHOC1 CSDC2 MBNL2 SLC5A8 NUP93 RBM48 DENND2B NHERF2 BUB1B KLK6 CALCRL GPR65 MMP1 SLC30A10 SHOX2 RAB13 IFT70B TMEM39A
GOLPH3L TULP3 ANTKMT STX2 GSX1 ABHD4 PRPSAP2 PCGF6 SORBS3 NFYC DLEC1 ZBTB5 ACBD3 GPR75 SMIM14 OR10C1 HADHB CD14 POSTN ADAMTS5 KLF2 HDAC8 PTGDR2 TCIRG1 PFDN5
MTOR IL1B CHRNA3 REG1B PIK3CA RGS5 SLC25A34 TOP2A RNF152 NOXRED1 ARL9 UFC1 SALL4 ACTR1A NFATC1 NCOA4 EPAS1 ORMDL1 TMBIM1 MIDEAS TPRG1L PRSS21 IMPDH1 NLRP3 STOML2
ATPAF2 DNAJC11 UBXN2A CTNNAL1 RNF113A SEPTIN4 SNRPA1 PSAT1 OR7A17 RIT1 UQCRC2 PDYN ABCC4 DCST1 WBP1 BTBD1 SLC30A9 ARHGAP35 TSPAN7 MYL12B FAM209B DDC EGR4 LTBP3 FGF18
EPRS1 TRAPPC11 TMEM41B TTC16 PNN SV2A RPS26 ISL1 SLC35F2 PHACTR4 LOC100129924 CHAT SYK LYPD5 RTL3 CEP164 NRG3 MRPL19 TEX46 NDUFAF8 NR1H2 MITF PROM1 AMTN CAB39
BCL2 CENPP ZNF454 SNX3 COX19 SGO2 SOX10 SH2D6 LAMP2 MAP7 SERTAD4 DDX52 RMI1 OR52H1 CHMP4C ATG2B NOL7 VAT1 LMF1 MXD3 FBXO3 SNAPC4 CRYGD ADAMTSL4 MAP3K10
TDRD7 DERL3 ANGPTL6 DCP1B CCDC82 STAG2 HABP4 SERPINB7 EPPIN ADGRF5 SLC7A10 HAUS1 CFAP95 TTYH2 RPN2 RNF216 MYH10 GK2 PHB1 OR13A1 ITPKB MTUS2 KAT2B GEMIN6 CFH
GABRR1 MED28 DLL1 MARK4 MUM1 MARCHF3 MYOM2 DNMT1 ALMS1 DNMT3A OSBPL9 FAM221B SIPA1L2 ERG TGM6 KRT31 ITGAL SPSB1 FAM114A2 ABCA4 RBL2 TM2D2 RPL8 HEPACAM2 CRYZL1
RAB5A TJP1 MIEF2 INTS1 RPL24 RPL4 PITX1 PIP4P2 SAMHD1 ZBTB1 RASSF9 SEC61A1 INKA1 DAAM1 PRDM11 RCAN2 CACNG4 FABP4 CLCF1 MSI1 ZNF692 GIGYF2 PLCB4 TNFAIP6 FCAMR
PLCE1 ZNF516 PNP GTF3C6 AUH NIPA2 TSPAN17 NAV1 CTC1 ITPK1 CEP63 IAH1 CASR TMEM52 LRRC36 NDUFA1 MAPK15 GGA2 POLG2 NFKB2 HFM1 ZBTB12 TARBP2 GPRC6A NDE1
GALE THADA ZNF275 OOSP2 UBXN7 RGCC RBM27 RNF8 UBE2V1 ZMYM5 ABCA2 LGI3 RARRES2 CLDN12 ZHX1 LARGE2 CGAS SIGIRR ZC4H2 UBE2O MTHFR ALX1 CLIC4 SNRPN MPHOSPH10
OR8I2 KCNJ10 ETNK1 TTPA ISL2 ALDH1L1 NEFL SPATS1 ZNF726 SLC35E4 DUSP3 PPM1N DENND4B LRRC8A UVSSA FAM151B PROCR DNAH1 SMG9 EXOC3L2 BANF1 ANXA1 BMF MAPT NOL12
PRIM1 KRTDAP PRLR RNF133 SMIM23 SLC5A9 RPS14 KREMEN2 TREML2 GBE1 SRSF11 R3HDML KIF13A CMPK2 SPIC PIGP EOGT FCGR2A DNAJC18 MED4 RAP2C SLC25A25 SLC25A13 DNAI7 DYNC2I1
TRIM14 BOK EXOSC5 GRK5 RAG2 CEACAM19 ZNF687 PADI2 SRD5A1 PCOLCE2 CCT8L2 TSEN15 CLCA4 NIPSNAP2 KLRG2 TXLNG ANKRD23 RORC SCNM1 KBTBD3 DNAI2 ADAM32 AKAP7 ARL2BP ODAD1
ANGPT4 ZNF592 TIPRL ABCC10 KCTD10 HAS2 TCF7L1 IQCJ ARHGEF40 NIPBL TARS2 TJP3 SLAIN1 PBX1 MRAP2 NBAS OR1J1 GRIK4 KCNK16 GPANK1 TTC27 PAPSS1 LCOR MKRN2OS RPL13A
APEH TREX2 MYD88 DDX28 ISM1 SLC24A5 MOBP ENPP2 PFKFB3 AVP TM7SF3 ZNF251 OTOP3 PTBP2 DOCK11 GML B3GALT5 FAM221A NDUFAB1 MNS1 MROH7 PEX13 SFI1 SLC22A13 TMC7
TRIM50 IMPG2 SLC23A3 SNX29 FCHSD2 GSTP1 PPY CLDN7 HPN TEX56P BMP6 PIK3R4 FSIP2 IER3IP1 SLC10A5 MRPS9 MEIOB SLC12A2 DOCK10 PGLYRP2 SMARCAL1 GMEB2 AFAP1L1 CDCP1 H3C15
ZNF827 RACK1 NR2C2AP SNUPN LIF EDIL3 TUBGCP3 SHLD1 ZFX LIMS2 C20orf141 ERICH6B EPHX3 ADCYAP1 PHF2 TNFSF14 GALNT12 AHCY LINGO3 MON1B ENKUR VPS4B UBAP2 RPL6 CFAP126
ADD1 PCOLCE KCNH5 ABCC2 RHOBTB3 PCDH11X GPR3 RNF103 SRP72 PLBD2 DCSTAMP ITGB1BP2 IGSF5 FAR1

Gene list: Entorhinal area
The inferior and posterior parts of the piriform area, including the caudal part of the parahippocampal gyrus. (BRENDA Tissue and Enzyme Source Ontology, BTO_0002650)
